renal cell carcinoma
Rattus norvegicus, Rat Genome Database disease ontology annotations

A renal carcinoma that has material basis in the lining of the proximal convoluted renal tubule of the kidney.

Identifier: DOID:4450
Synonyms: adenocarcinoma of kidney; chromophil renal cell carcinoma; Grawitz tumor; hypernephroid carcinoma; hypernephroid carcinomas; hypernephroma
Parent terms: is a adenocarcinoma; is a renal carcinoma
Child terms with annotated genes: childhood kidney cell carcinoma (1); hereditary renal cell carcinoma (4963); papillary renal cell carcinoma (12); clear cell renal cell carcinoma (2462); chromophobe renal cell carcinoma (2); Renal Cell Carcinoma, Xp11-Associated (1); Renal Cell Carcinoma 1 (1)
Further genes annotated only to more specific terms: 6162
Evidence codes: IAGP association of genotype and phenotype; IDA direct assay; IEP expression pattern; IMP mutant phenotype; ISO sequence orthology; ISS sequence or structural similarity

Genes annotated directly (307):
- Nf2: ISO PMID:19487675; ISO from CTD PMID:25401301; ISS from MouseDO
- Nme1: disease progression, ISO PMID:9663430
- Ndrg1: ISO from CTD PMID:15108329
- Kdm6a (lysine demethylase 6A): ISO PMID:23057811
- Cdkn2a: IAGP PMID:11839561; ISO PMID:15232742; ISO PMID:17201148
- Birc5: ISO PMID:12115583; ISO from CTD PMID:16188142 | disease progression, ISO PMID:17363528
- Apc: disease progression, ISO PMID:10426194 | onset, ISO PMID:16116480 | severity, ISO PMID:15203750
- Alk: ISO from CTD PMID:22743654
- Bmp7: disease progression, ISO PMID:17644140
- Pgf: disease progression, ISO PMID:14981951
- Adipoq: ISO from CTD PMID:29723618
- Smarcc1 (SWI/SNF related BAF chromatin remodeling complex subunit C1): disease progression, ISO PMID:33532313
- Zfp536: ISO from CTD PMID:23797736
- Bad: ISO PMID:15851405
- Cdh1 (cadherin 1): disease progression, ISO PMID:17906660 | onset, ISO PMID:15203750
- Kit (KIT proto-oncogene receptor tyrosine kinase): ISO PMID:15073597; ISO PMID:15780567
- St14: ISO PMID:16501837
- Mtor: ISO from ClinVar PMID:20190810; ISO PMID:21881486; ISO from CTD PMID:23797736
- Acy1: ISO from CTD PMID:15108329
- Plau: severity, ISO PMID:20544684
- Ryr1: ISO from CTD PMID:22138691
- Casp3: ISO PMID:17513560
- Scarb1: ISO from CTD PMID:21131975
- Ppat: IEP PMID:476627
- Vdr: ISO from GAD PMID:15118671
- Fgfr1: disease progression, ISO PMID:25900027
- Faslg: ISO PMID:11435457; ISO PMID:17641033
- Vmo1: ISO from CTD PMID:23797736
- Abcg2: susceptibility, ISO PMID:15906349
- Cdkn2a_v1: ISO PMID:15232742; ISO PMID:17201148
- Ccne1: ISO PMID:17726548
- Ccnd1: ISO PMID:15538282; ISO PMID:17924468
- Birc2 (baculoviral IAP repeat-containing 2): disease progression, ISO PMID:17154176
- Cyp1a1: IEP PMID:11115552; ISO PMID:22296350; ISO PMID:9631944
- Cul7: ISO from CTD PMID:22138691
- Ebag9: disease progression, ISO PMID:15867365
- Grb7: ISO from CTD PMID:23797736
- Card11: ISO from CTD PMID:22138691
- Mok: ISO PMID:15900605
- Bche: ISO from CTD PMID:18482720
- Afp: ISO PMID:1714107
- Bsg: ISO from CTD PMID:36574092 | disease progression, ISO PMID:17021824
- Psmb9 (proteasome 20S subunit beta 9): ISO PMID:11788900
- Tert: ISO PMID:18250061
- Ptgs2: IEP PMID:12708469; ISO from CTD PMID:12664575 | disease progression, ISO PMID:17899436
- Cav1: disease progression, ISO PMID:15247769
- Yipf3: ISO from CTD PMID:23797736
- Pld2: ISO PMID:11185526
- Aldh1a1: ISO from CTD PMID:15108329
- Mir31: severity, ISO PMID:30597305
- Ogg1: IEP PMID:18218111; ISO from CTD; ISO from ClinVar; 2 more
- Tnfsf10: ISO from CTD PMID:20403343
- Pebp1: ISO from CTD PMID:25329396
- Alox5: ISO from CTD PMID:30258081
- Ptgs1: IEP PMID:12708469
- Ccnd3: disease progression, ISO PMID:18679818
- Il13: ISO from CTD PMID:22317767
- Jun: ISO PMID:16006965
- Cradd: ISO from CTD PMID:20208132
- Crp: disease progression, ISO PMID:22958305
- Fn1: severity, ISO PMID:20860816
- Mitf: ISO from CTD PMID:22012259; ISO from ClinVar PMID:24033266
- Ctnnb1: ISO from ClinVar | disease progression, ISO PMID:11831984; ISO PMID:15330191
- Pnkd (PNKD metallo-beta-lactamase domain containing): ISO from CTD PMID:25401301
- Alad: ISO from CTD PMID:21799727
- Aurka: ISO PMID:17349527
- Xrcc1: susceptibility, ISO PMID:16510122
- Crabp1: ISO from CTD PMID:16254461
- Nfe2l2: ISO from ClinVar PMID:26619011
- Krt8: ISO from CTD PMID:15108329
- Pramex1: ISO from CTD PMID:16179254
- Or4c105: ISO from CTD PMID:23797736
- RT1-Db1: disease progression, ISO PMID:12771724 | susceptibility, ISO PMID:10895068; ISO PMID:9044854
- Arnt: treatment, ISO PMID:27595394
- Egln1 (egl-9 family hypoxia-inducible factor 1): ISO PMID:20978146
- Pdgfrb: ISO PMID:15994946; ISO PMID:16865223
- Sod2: ISO from CTD PMID:15108329
- Sfrp1: ISO PMID:20420713
- Cxcr2: ISO PMID:16210641
- Tnf: ISO PMID:19384924; ISO PMID:19904265
- Cdk2: ISO PMID:16740772
- Timp3: ISO PMID:11576837
- Hspa9: ISO from CTD PMID:15108329
- Rnf139: ISO from CTD; ISO from OMIM; ISO PMID:17539022; 1 more
- Sfrp2: ISO from CTD PMID:18404682
- Il1rn (interleukin 1 receptor antagonist): ISO PMID:17031403
- Tsc2 (TSC complex subunit 2): IAGP PMID:10029074; ISO PMID:10096549 | treatment, IMP PMID:18695678
- Bak1: severity, ISO PMID:9894249
- Mmp2: ISO PMID:18035688 | disease progression, ISO PMID:17572184
- Csf1r (colony stimulating factor 1 receptor): ISO PMID:18592004; ISO PMID:22052465 | treatment, ISO PMID:32302573
- Timp4: ISO PMID:11576837
- Tnfrsf10b: ISO PMID:16865223; ISO PMID:17184908
- Bmp6: ISO PMID:20016212
- Havcr2: susceptibility, ISO PMID:22472081
- Cat (catalase): ISO from CTD PMID:39294077
- Slc49a4: susceptibility, ISO PMID:11912179
- Pak1: ISO from CTD PMID:17621631; ISO PMID:17621631
- Btg2: ISO PMID:14996721
- Thra: ISO PMID:11756220
- Fas: ISO PMID:10654915; ISO PMID:11435457; ISO PMID:12460460; 1 more
- Casp2: ISO from CTD PMID:20208132
- Fto: treatment, ISO PMID:30648791
- Mllt10: ISO from CTD PMID:23797736
- Slc5a3 (solute carrier family 5 member 3): ISO from CTD PMID:25401301
- Pdxdc1: ISO from CTD PMID:25401301
- Klk6: ISO PMID:16340244
- Bap1: ISO from CTD PMID:22138691
- Mlh1: ISO PMID:16426918
- Insr: ISO PMID:15753986
- Cdkn1b: ISO PMID:18425369 | disease progression, ISO PMID:17924468; ISO PMID:18495610
- Cd40: treatment, ISO PMID:12594303; ISO PMID:15282531; ISO PMID:20426873
- Thrb: ISO PMID:11756220
- Akap13: ISO from CTD PMID:22138691
- Ctsb: ISO from CTD PMID:15108329
- Tsc1 (TSC complex subunit 1): ISO from CTD PMID:22138691
- Skp2: disease progression, ISO PMID:18922157
- Tymp: ISO PMID:16861722 | severity, ISO PMID:12614261
- Il2: ISO PMID:21812652
- Xiap: disease progression, ISO PMID:17332931
- Gstp1: ISO from CTD PMID:15108329; ISO PMID:20464042
- Pdcd1: disease progression, ISO PMID:17363529
- Ache: ISO from CTD PMID:18482720
- Nav3: ISO from CTD PMID:22138691
- Anxa4: ISO from CTD PMID:15108329
- Igf1r (insulin-like growth factor 1 receptor): IEP PMID:17952403
- Sptbn4 (spectrin, beta, non-erythrocytic 4): ISO from CTD PMID:22138691
- Apaf1: ISO from CTD PMID:17133271
- Ctnna1: disease progression, ISO PMID:9355975
- L1cam (L1 cell adhesion molecule): ISO from CTD PMID:21097529
- Pcna: severity, ISO PMID:11369057
- Kdm4c: ISO PMID:22483639
- Frs2: disease progression, ISO PMID:25900027
- Setd2: ISO PMID:21654818; ISO from CTD PMID:22138691
- Aprt: ISO from CTD PMID:15108329
- Muc4: ISO from CTD PMID:23797736
- Cryab: ISO from CTD PMID:15108329
- Pvalb: ISO from CTD PMID:16927643
- Lrp1b (LDL receptor related protein 1B): ISO from CTD PMID:22138691
- Nrp1: disease progression, ISO PMID:31880322
- Bik: ISO PMID:16322756
- Amacr: ISO PMID:14707866
- C4b (complement C4B): disease progression, ISO PMID:19150565
- Slc2a1: ISO from CTD PMID:7921415
- Gsr: ISO PMID:18312938
- Hoxb13: disease progression, ISO PMID:16278676
- Wnt11: ISO PMID:11712081
- Havcr1 (hepatitis A virus cellular receptor 1): disease progression, ISO PMID:23352434
- Mmp9: ISO PMID:18035688
- Hspb1: ISO from CTD PMID:15108329
- Vegfa: disease progression, ISO PMID:19755989
- Eef2: ISO from CTD PMID:15108329
- Ldhb: ISO from CTD PMID:15108329
- Col3a1: ISO from ClinVar PMID:25741868
- Pdhb: ISO from CTD PMID:25401301
- Pmepa1: ISO PMID:11568975
- Alox12: ISO PMID:14654968
- Muc1 (mucin 1, cell surface associated): disease progression, ISO PMID:10390012
- Birc3: ISO PMID:17154176
- Asb15: ISO from CTD PMID:22138691
- Cdkn2a_v2: ISO PMID:15232742; ISO PMID:17201148
- Krt32: ISO from CTD PMID:23797736
- Ccnb1: disease progression, ISO PMID:16557593
- Eloc: ISO from CTD PMID:23797736
- Rassf1: ISO PMID:12222680; ISO PMID:17645803
- Rpl14: ISO from CTD PMID:23797736
- Bcl2l1: ISO PMID:12025227
- Capza2: ISO from ClinVar PMID:28492532
- Keap1: ISO from CTD PMID:23797736
- Anxa1: IEP PMID:14587099
- Sparc: ISO PMID:11679940
- Krt7: ISO from CTD PMID:15108329
- Mthfr: susceptibility, ISO PMID:18098291
- Pik3r1: disease progression, ISO PMID:25757764
- Il6r: ISO from CTD PMID:7834629
- Igfbp3: ISO PMID:18076934
- Fpgt (fucose-1-phosphate guanylyltransferase): ISO from CTD PMID:23797736
- Erbb2: ISO from CTD PMID:10897039; ISO PMID:15360049; ISO PMID:17296437
- Hars1: ISO from CTD PMID:15108329
- Ang: ISO PMID:18808740
- Met: ISO from ClinVar PMID:10327054; ISO from CTD PMID:25401301; ISO PMID:9140397
- Spink1: ISO PMID:10508484 | disease progression, ISO PMID:11176522
- Ca9: ISO PMID:11506497; ISO PMID:12883698; ISO PMID:12966427 | disease progression, ISO PMID:18464292
- Epas1: IEP PMID:12750296; ISO from CTD PMID:21131975
- Inpp4b: ISO from CTD PMID:29415082
- Adgrb1: severity, ISO PMID:21511296
- Akt3: susceptibility, ISO PMID:23378641
- Timp2: ISO PMID:18035688 | disease progression, ISO PMID:17572184
- Tagln2: ISO from CTD PMID:15108329
- Agtr1a: severity, ISO PMID:21102591
- Kcnh1: ISO PMID:18777199
- Msgn1: ISO from CTD PMID:23797736
- Akt1: ISO PMID:17681738
- Txnip: IDA PMID:15834431
- Angpt1: severity, ISO PMID:17505508
- Dll4: treatment, ISO PMID:25618828
- Gpx1: ISO from CTD PMID:39294077
- Map2k1: ISO PMID:18172299; ISO PMID:7664295
- Mgp: disease progression, ISO PMID:1399132
- Tnfrsf1a: ISO PMID:7912320
- Zfp804a: ISO from CTD PMID:22138691
- Mapk1: susceptibility, ISO PMID:22517515
- Kdm6b: ISO PMID:23057811
- Cdk4: ISO PMID:15991006
- Cdc14b: severity, ISO PMID:24619757
- Dnhd1: ISO from CTD PMID:23797736
- Vhl: ISO from OMIM; ISO from CTD PMID:10340905; ISO from ClinVar PMID:10567493; 1 more
- Bcl2: ISO PMID:18283311 | disease progression, ISO PMID:17482919
- C4a: disease progression, ISO PMID:19150565
- Hif1a: disease progression, ISO PMID:19302703
- Alox12b: ISO from CTD PMID:30258081
- Atp5mc2: ISO PMID:21132003
- Stat3: ISO PMID:17602083 | disease progression, ISO PMID:12131365
- Pten: IEP PMID:22737271; ISO from ClinVar PMID:10866302; ISO PMID:17681738; 2 more | disease progression, ISO PMID:15821467
- Cd46 (CD46 molecule): ISO PMID:10744069
- Tfe3: ISO from CTD; ISO PMID:12917640; ISO from ClinVar PMID:25741868
- Nr3c1: severity, ISO PMID:21531004 | treatment, ISO PMID:18181043
- Manf: susceptibility, ISO PMID:8649854
- Kank1: ISO PMID:12133830
- Csmd3: ISO from CTD PMID:22138691
- Cpq: ISO from CTD PMID:25401301
- Ahnak: ISO from CTD PMID:22138691
- Col4a1: ISO from ClinVar PMID:25741868
- Hspd1: ISO from CTD PMID:15108329
- Hnf1b: ISO from OMIM; ISO from CTD PMID:39887605
- Tgfb1: ISO PMID:25499257; ISO PMID:26749573 | disease progression, ISO PMID:26631499
- Vwf: disease progression, ISO PMID:21953673
- Ctla4: ISO PMID:17678726
- Dapk1: ISO from CTD PMID:17133271
- Mmp1: susceptibility, ISO PMID:12845675
- Ap5m1: ISO from CTD PMID:23797736
- Pik3ca: ISO from ClinVar PMID:15016963; ISO from CTD PMID:23797736
- Pbrm1 (polybromo 1): ISO from OMIM; ISO PMID:21654818; ISO from CTD PMID:22138691
- Lrrk2: ISO from CTD PMID:22138691
- Tp53: ISO from ClinVar PMID:10064694; ISO from CTD PMID:17275163 | disease progression, ISO PMID:17094408
- Sdhd: ISO PMID:21771581
- Smad4: severity, ISO PMID:11332076
- Erbb4: ISO PMID:15360049
- Pfas: ISO PMID:6722784
- Gstm1: ISO from CTD PMID:18566013 | susceptibility, ISO PMID:14504370
- Tnfrsf1b: ISO PMID:20566746
- Lman2l (lectin, mannose-binding 2-like): ISO from CTD PMID:23797736
- Tfrc: ISO PMID:12394762; ISO PMID:8050820
- Cad: IEP PMID:7053379
- Hnf1a: ISO from CTD; ISO from OMIM
- Fgf2: disease progression, ISO PMID:1718278
- Il6: ISO from CTD PMID:7834629
- Abcb1a: ISO PMID:12089380 | disease progression, ISO PMID:17177989
- M6pr: ISO from CTD PMID:23797736
- Sdhb: ISO from ClinVar PMID:18728283; ISO PMID:21771581
- Lep: resistance, ISO PMID:19278051
- Nnmt: ISO PMID:15682440; ISO PMID:17070307
- Tgm2: ISO from CTD PMID:15108329
- Cd44 (CD44 molecule): disease progression, ISO PMID:12833185 | severity, ISO PMID:17284111
- Uty: ISO PMID:21654818; ISO PMID:23057811
- Tp73: ISO PMID:9796703
- Shank1: ISO from CTD PMID:22138691
- Msh2: ISO PMID:16426918
- Il4r: ISO from CTD PMID:22317767 | disease progression, ISO PMID:12171893 | susceptibility, ISO PMID:22317767
- Gstt1: ISO from CTD PMID:18566013 | susceptibility, ISO PMID:14504370
- Pomc: ISO from CTD PMID:2844640
- Comt: susceptibility, ISO PMID:17220335
- Bmp4: severity, ISO PMID:17644140
- Igfbp7: IEP PMID:10854235
- Myc: IEP PMID:18055543; ISO PMID:21982273
- Terc: ISO PMID:11156238
- Tet2: ISO from CTD PMID:23797736
- Pdpn: disease progression, ISO PMID:18291512
- Agtr2: disease progression, ISO PMID:21102591
- Mmp3: ISO PMID:15319295; ISO PMID:19551141
- Pidd1: ISO from CTD PMID:20208132
- Lnpep: ISO PMID:17692401
- Ghrh: ISO PMID:10962030
- Syne2 (spectrin repeat containing nuclear envelope protein 2): ISO from CTD PMID:22138691
- Birc7: ISO from CTD PMID:17437058
- Flt1: ISO PMID:11846206; ISO from CTD PMID:16596207; ISO PMID:18566400
- Kdr: ISO PMID:17332933; ISO PMID:17653245 | treatment, ISO PMID:16763608
- Kras: ISO PMID:11851621
- Egln3: ISO PMID:20676679
- Rela: ISO PMID:12663495; ISO PMID:17290398; ISO from CTD PMID:18089796
- Rb1: disease progression, ISO PMID:11549509
- Gjb1: ISO from CTD PMID:18264126
- Cnn2: ISO from CTD PMID:15108329
- Egfr: ISO PMID:18467719
- Smad2: severity, ISO PMID:11332076
- Kcnma1: ISO from CTD PMID:23797736
- Wif1: ISO PMID:17145819
- Tlr9: severity, ISO PMID:21929816
- Egln2: ISO PMID:20978146
- Fh: ISO from ClinVar PMID:12772087; ISO PMID:17211469
- Ctsd: ISO from CTD PMID:15108329
- Capg: ISO from CTD PMID:15108329
- Pdgfra: disease progression, ISO PMID:12866380
- Vegfc: ISO PMID:19500329
- Jup (junction plakoglobin): ISO PMID:15701841; ISO PMID:9891472
- Fmn2: ISO from CTD PMID:22138691
- Fhit: ISO PMID:10530564; ISO PMID:17539022
- Ltf: ISO PMID:23201854
- Prcc: ISO from CTD
- Cdkn2b: IAGP PMID:10391689
- Unc5c: ISO from CTD PMID:21600761
- Nlrp12 (NLR family, pyrin domain containing 12): ISO from CTD PMID:23797736
- Pgk1: ISO from CTD PMID:15108329
- Flcn: IAGP PMID:14769940; ISO from OMIM; ISO from CTD PMID:12204536 | treatment, IMP PMID:16369488
- Btg3: ISO from CTD PMID:19221000
- Timp1: disease progression, ISO PMID:11595703
- Anxa2: IEP PMID:14587099
- Kdm5c: ISO from CTD PMID:22138691

Shown not to apply (2):
- Cyp1a1 : no association, ISO PMID:22000673
- Mmp1 : no association, ISO PMID:17980059
